Organism: Schizosaccharomyces pombe
Source: Gene Ontology annotations
Aspect: biological process
Evidence codes: IGI genetic interaction; IMP mutant phenotype

Genes annotated directly (6):
- cut11 (spindle pole body docking protein Cut11): involved in, IMP PMID:19487457
- sad1 (protein Sad1): involved in, IMP PMID:28619713
- kms2 (protein Kms2): involved in, IMP PMID:28619713
- brr6 (nuclear envelope protein Brr6/Brl1): involved in, IMP PMID:22042620
- cut12 (protein Cut12): involved in, IMP PMID:19487457
- tts1 (tetra-spanning protein 1): involved in, IGI with cut11 PMID:25103238

GO term: mitotic spindle pole body insertion into the nuclear envelope
A process in which the duplicated mitotic spindle pole body is inserted into a fenestra which opens in the nuclear envelope in early mitosis, and is subsequently tethered to the membrane.
Identifier: GO:0140480
Synonyms: establishment of spindle pole body localisation in nuclear envelope; establishment of spindle pole body localization in nuclear envelope; establishment of spindle pole body localization to nuclear envelope
Parent terms: is a mitotic spindle pole body localization
